# retinitis pigmentosa 23

Organism: Homo sapiens
Source: Rat Genome Database disease ontology annotations
Evidence codes: IAGP association of genotype and phenotype

A retinitis pigmentosa that has material basis in mutation in the OFD1 gene on chromosome Xp22.

Genes annotated directly (1):
- OFD1 (OFD1 centriole and centriolar satellite protein): IAGP from OMIM; IAGP from ClinVar PMID:17576681; IAGP from ClinVar PMID:22619378; 1 more

Identifier: DOID:0110412
Synonyms: RP23
Parent terms: is a X-linked recessive disease; is a retinitis pigmentosa
